Gene list: macrophthalmia
Species: Mus musculus (genes given as human orthologs)
Database: Harmonizome dataset MPO Gene-Phenotype Associations
Description: increased average size of the eyes (Mammalian Phenotype Ontology, MP_0001296)
Link: http://www.informatics.jax.org/searches/Phat.cgi?id=MP:0001296
Set type: phenotype
Association: gene-phenotype associations from phenotyping studies of knockout mice
Measurement: association by various assays depending on phenotype

Genes (7):
BMP4 IDS LMX1B PDE6B COL4A2 MMP14 COL4A1
